Set: negative regulation of leukocyte apoptotic process
Species: Homo sapiens
Database: Harmonizome dataset GO Biological Process Annotations 2015
Description: Any process that stops, prevents, or reduces the frequency, rate or extent of leukocyte apoptotic process. (Gene Ontology, GO_2000107)
Link: http://amigo.geneontology.org/amigo/term/GO:2000107
Set type: biological process

Genes (42):
- ADA (adenosine deaminase)
- AURKB (aurora kinase B)
- AXL (AXL receptor tyrosine kinase)
- BCL10 (BCL10 immune signaling adaptor)
- BCL6 (BCL6 transcription repressor)
- BLM (BLM RecQ like helicase)
- BMP4 (bone morphogenetic protein 4)
- CCL19 (C-C motif chemokine ligand 19)
- CCL21 (C-C motif chemokine ligand 21)
- CCL5 (C-C motif chemokine ligand 5)
- CCR7 (C-C motif chemokine receptor 7)
- CD27 (CD27 molecule)
- CD74 (CD74 molecule)
- CXCL12 (C-X-C motif chemokine ligand 12)
- CXCR2 (C-X-C motif chemokine receptor 2)
- DOCK8 (dedicator of cytokinesis 8)
- FADD (Fas associated via death domain)
- FCER1G (Fc epsilon receptor Ig)
- FOXP1 (forkhead box P1)
- GAS6 (growth arrest specific 6)
- GPAM (glycerol-3-phosphate acyltransferase, mitochondrial)
- HIF1A (hypoxia inducible factor 1 subunit alpha)
- HSH2D (hematopoietic SH2 domain containing)
- IDO1 (indoleamine 2,3-dioxygenase 1)
- IL2 (interleukin 2)
- IRF7 (interferon regulatory factor 7)
- IRS2 (insulin receptor substrate 2)
- JAK3 (Janus kinase 3)
- KITLG (KIT ligand)
- LILRB1 (leukocyte immunoglobulin like receptor B1)
- MERTK (MER proto-oncogene, tyrosine kinase)
- MIF (macrophage migration inhibitory factor)
- NOC2L (NOC2 like nucleolar associated transcriptional repressor)
- NOD2 (nucleotide binding oligomerization domain containing 2)
- PIP (prolactin induced protein)
- PRKCQ (protein kinase C theta)
- RAG1 (recombination activating 1)
- RORC (RAR related orphan receptor C)
- SELENOS (selenoprotein S)
- SLC46A2 (solute carrier family 46 member 2)
- STAT5A (signal transducer and activator of transcription 5A)
- TSC22D3 (TSC22 domain family member 3)
